Organism: Bos taurus
Source: Gene Ontology annotations
Aspect: biological process
Evidence codes: IEA electronic annotation; ISS sequence or structural similarity

Genes annotated directly (5):
- A0AAF6ZDH4: involved in, IEA
- BATF (basic leucine zipper ATF-like transcription factor): involved in, ISS
- HOXB4 (homeobox B4): involved in, IEA
- MLLT3 (MLLT3 super elongation complex subunit): involved in, IEA
- UFL1 (UFM1 specific ligase 1): involved in, IEA; ISS

GO term: hematopoietic stem cell differentiation
The process in which a relatively unspecialized cell acquires specialized features of a hematopoietic stem cell. A stem cell is a cell that retains the ability to divide and proliferate throughout life to provide progenitor cells that can differentiate into specialized cells.
Identifier: GO:0060218
Synonyms: haematopoietic stem cell differentiation; haemopoietic stem cell differentiation; hemopoietic stem cell differentiation
Parent terms: is a hematopoietic progenitor cell differentiation; is a stem cell differentiation
